Set: Marijuana Abuse
Species: Homo sapiens
Database: Enrichr library PhenGenI Association 2021
Set type: genes mapped to variants associated with a trait
Resource: https://www.ncbi.nlm.nih.gov/gap/phegeni

Genes (51):
AFF3, AHCYP3, ANKFN1, ARHGAP12, ARHGEF33, ARL6IP1P3, CBLB, CCAR1, CHST11, COL23A1, CPHL1P, CRELD2, CSMD1, CTNND2, DDX18, DIP2A-IT1, DYNLL1P7, FCF1P3, FTH1P5, GLUD1P5, GSTP1P1, HMGB1P40, HSPA8P16, LINC01122, LMO4,
LOC101927967, LYZL1, ME2P1, MIR4300, MTND2P21, OLA1P3, PAX1, PCTP, PDK1P1, PI4K2B, PIM3, PRMT3, RET, RPL21P93, RPL36AP10, RPS15AP20, S100B, SCN9A, SEC24D, SEPSECS-DT, SGCG, SLC25A6P1, SLC35G1, TM4SF18, TMEM182,
UCHL5
